GO term: GTP cyclohydrolase II activity
Species: Arabidopsis thaliana
Database: Gene Ontology annotations
Description: Catalysis of the reaction: GTP + 4 H2O = 2,5-diamino-6-hydroxy-4-(5-phosphoribosylamino)-pyrimidine + formate + 3 H+ + 2 phosphate.
Identifier: GO:0003935
Parent terms: is a GTP cyclohydrolase activity
Aspect: molecular function
Evidence codes: IDA direct assay; IEA electronic annotation

Genes annotated directly (3):
- TFL2 (uncharacterized protein): enables, IDA PMID:23203051
- RIBA3 (monofunctional riboflavin biosynthesis protein RIBA 3): enables, IEA
- GCH (GTP cyclohydrolase II): enables, IDA PMID:23203051; IEA

Shown not to apply (1):
- RIBA2 (riboflavin biosynthesis protein): enables, IDA PMID:23203051
